# negative regulation of chondrocyte proliferation

Organism: Mus musculus
Source: Gene Ontology annotations
Aspect: biological process
Evidence codes: IDA direct assay; IEA electronic annotation; IMP mutant phenotype; ISO sequence orthology; ISS sequence or structural similarity

Any process that stops, prevents, or reduces the frequency, rate or extent of the multiplication or reproduction of chondrocytes by cell division, resulting in the expansion of their population. A chondrocyte is a polymorphic cell that forms cartilage.

Genes annotated directly (5):
- Dspp (dentin sialophosphoprotein): acts upstream of or within, IMP PMID:25027178
- Ccn3 (cellular communication network factor 3): involved in, ISS; IEA; ISO
- Bmpr1b (bone morphogenetic protein receptor, type 1B): involved in, ISS
- Bmpr2 (bone morphogenetic protein receptor type 2): involved in, IEA; ISO
- Smad7 (SMAD family member 7): involved in, IDA PMID:29503843

Identifier: GO:1902731
Synonyms: down regulation of cartilage cell proliferation; down regulation of chondrocyte cell proliferation; down regulation of chondrocyte proliferation; down-regulation of cartilage cell proliferation; down-regulation of chondrocyte cell proliferation; down-regulation of chondrocyte proliferation
Parent terms: is a negative regulation of cell population proliferation
Regulates: negatively regulates chondrocyte proliferation
